Placenta
Homo sapiens, miEAA, TransmiR Tissues precursor

microRNAs (373):
hsa-let-7a-2, hsa-let-7g, hsa-let-7i, hsa-mir-100, hsa-mir-101-1, hsa-mir-10396a, hsa-mir-10398, hsa-mir-103a-2, hsa-mir-10400, hsa-mir-10525, hsa-mir-10526, hsa-mir-10a, hsa-mir-11399, hsa-mir-11401, hsa-mir-1180, hsa-mir-1181, hsa-mir-1199, hsa-mir-1200, hsa-mir-12114, hsa-mir-12124, hsa-mir-12136, hsa-mir-1224, hsa-mir-1225, hsa-mir-1226, hsa-mir-1227,
hsa-mir-1228, hsa-mir-1229, hsa-mir-1233-2, hsa-mir-1234, hsa-mir-1237, hsa-mir-1238, hsa-mir-1244-1, hsa-mir-125b-1, hsa-mir-1273c, hsa-mir-1278, hsa-mir-1284, hsa-mir-1286, hsa-mir-1287, hsa-mir-129-1, hsa-mir-1290, hsa-mir-1301, hsa-mir-1302-3, hsa-mir-1302-5, hsa-mir-132, hsa-mir-1322, hsa-mir-137, hsa-mir-139, hsa-mir-140, hsa-mir-141, hsa-mir-1469,
hsa-mir-147b, hsa-mir-148b, hsa-mir-150, hsa-mir-152, hsa-mir-153-1, hsa-mir-17, hsa-mir-181c, hsa-mir-181d, hsa-mir-185, hsa-mir-186, hsa-mir-188, hsa-mir-18a, hsa-mir-1908, hsa-mir-1909, hsa-mir-191, hsa-mir-1915, hsa-mir-192, hsa-mir-193a, hsa-mir-193b, hsa-mir-194-2, hsa-mir-195, hsa-mir-196a-1, hsa-mir-196b, hsa-mir-1976, hsa-mir-19a,
hsa-mir-19b-1, hsa-mir-200c, hsa-mir-20a, hsa-mir-2116, hsa-mir-212, hsa-mir-218-1, hsa-mir-218-2, hsa-mir-22, hsa-mir-2682, hsa-mir-26a-1, hsa-mir-26b, hsa-mir-2861, hsa-mir-29b-2, hsa-mir-29c, hsa-mir-3116-2, hsa-mir-3122, hsa-mir-3124, hsa-mir-3125, hsa-mir-3126, hsa-mir-3128, hsa-mir-3130-1, hsa-mir-3130-2, hsa-mir-3131, hsa-mir-3135a, hsa-mir-3137,
hsa-mir-3146, hsa-mir-3155a, hsa-mir-3155b, hsa-mir-3158-2, hsa-mir-3164, hsa-mir-3167, hsa-mir-3177, hsa-mir-3179-1, hsa-mir-3179-2, hsa-mir-3179-3, hsa-mir-3180-5, hsa-mir-3183, hsa-mir-3185, hsa-mir-3188, hsa-mir-3189, hsa-mir-3191, hsa-mir-3192, hsa-mir-3196, hsa-mir-320b-2, hsa-mir-330, hsa-mir-335, hsa-mir-342, hsa-mir-345, hsa-mir-34a, hsa-mir-3529,
hsa-mir-3609, hsa-mir-3613, hsa-mir-3615, hsa-mir-362, hsa-mir-3648-2, hsa-mir-365a, hsa-mir-3663, hsa-mir-3666, hsa-mir-3671, hsa-mir-3678, hsa-mir-3684, hsa-mir-3686, hsa-mir-378i, hsa-mir-383, hsa-mir-3925, hsa-mir-3939, hsa-mir-3943, hsa-mir-3960, hsa-mir-3972, hsa-mir-425, hsa-mir-4254, hsa-mir-4256, hsa-mir-4260, hsa-mir-4267, hsa-mir-4287,
hsa-mir-4316, hsa-mir-4322, hsa-mir-4323, hsa-mir-4324, hsa-mir-4421, hsa-mir-4424, hsa-mir-4434, hsa-mir-4436b-1, hsa-mir-4443, hsa-mir-4447, hsa-mir-4448, hsa-mir-4450, hsa-mir-4470, hsa-mir-4473, hsa-mir-4474, hsa-mir-4478, hsa-mir-4481, hsa-mir-4489, hsa-mir-4492, hsa-mir-449a, hsa-mir-449b, hsa-mir-449c, hsa-mir-4500, hsa-mir-4505, hsa-mir-4512,
hsa-mir-4513, hsa-mir-4521, hsa-mir-4525, hsa-mir-4526, hsa-mir-4527, hsa-mir-4530, hsa-mir-4531, hsa-mir-455, hsa-mir-4639, hsa-mir-4640, hsa-mir-4642, hsa-mir-4647, hsa-mir-4652, hsa-mir-4656, hsa-mir-4666a, hsa-mir-4667, hsa-mir-4669, hsa-mir-4672, hsa-mir-4677, hsa-mir-4686, hsa-mir-4687, hsa-mir-4695, hsa-mir-4706, hsa-mir-4714, hsa-mir-4721,
hsa-mir-4722, hsa-mir-4724, hsa-mir-4729, hsa-mir-4739, hsa-mir-4741, hsa-mir-4748, hsa-mir-4761, hsa-mir-4764, hsa-mir-4766, hsa-mir-4771-2, hsa-mir-4784, hsa-mir-4786, hsa-mir-4793, hsa-mir-483, hsa-mir-497, hsa-mir-5009, hsa-mir-500a, hsa-mir-500b, hsa-mir-501, hsa-mir-502, hsa-mir-5088, hsa-mir-5094, hsa-mir-5187, hsa-mir-5190, hsa-mir-521-1,
hsa-mir-522, hsa-mir-532, hsa-mir-548aa-2, hsa-mir-548ac, hsa-mir-548ah, hsa-mir-548ak, hsa-mir-548aq, hsa-mir-548ay, hsa-mir-548b, hsa-mir-548d-2, hsa-mir-548n, hsa-mir-548u, hsa-mir-548v, hsa-mir-551a, hsa-mir-5571, hsa-mir-561, hsa-mir-567, hsa-mir-568, hsa-mir-5689, hsa-mir-5697, hsa-mir-5703, hsa-mir-5704, hsa-mir-5708, hsa-mir-576, hsa-mir-5787,
hsa-mir-581, hsa-mir-583, hsa-mir-585, hsa-mir-592, hsa-mir-601, hsa-mir-604, hsa-mir-6068, hsa-mir-607, hsa-mir-6070, hsa-mir-608, hsa-mir-6080, hsa-mir-6084, hsa-mir-611, hsa-mir-6125, hsa-mir-6129, hsa-mir-614, hsa-mir-615, hsa-mir-623, hsa-mir-625, hsa-mir-628, hsa-mir-638, hsa-mir-6499, hsa-mir-6500, hsa-mir-6508, hsa-mir-6511b-1,
hsa-mir-6513, hsa-mir-6516, hsa-mir-660, hsa-mir-661, hsa-mir-6730, hsa-mir-6739, hsa-mir-6740, hsa-mir-6745, hsa-mir-6748, hsa-mir-6756, hsa-mir-6757, hsa-mir-6759, hsa-mir-6760, hsa-mir-6769a, hsa-mir-6773, hsa-mir-6775, hsa-mir-6780b, hsa-mir-6781, hsa-mir-6782, hsa-mir-6784, hsa-mir-6787, hsa-mir-6789, hsa-mir-6791, hsa-mir-6793, hsa-mir-6794,
hsa-mir-6797, hsa-mir-6798, hsa-mir-6809, hsa-mir-6813, hsa-mir-6815, hsa-mir-6817, hsa-mir-6818, hsa-mir-6819, hsa-mir-6820, hsa-mir-6823, hsa-mir-6824, hsa-mir-6825, hsa-mir-6826, hsa-mir-6827, hsa-mir-6828, hsa-mir-6829, hsa-mir-6838, hsa-mir-6842, hsa-mir-6843, hsa-mir-6844, hsa-mir-6845, hsa-mir-6848, hsa-mir-6849, hsa-mir-6852, hsa-mir-6853,
hsa-mir-6860, hsa-mir-6862-1, hsa-mir-6862-2, hsa-mir-6864, hsa-mir-6865, hsa-mir-6867, hsa-mir-6870, hsa-mir-6871, hsa-mir-6872, hsa-mir-6874, hsa-mir-6876, hsa-mir-6879, hsa-mir-6882, hsa-mir-6884, hsa-mir-6887, hsa-mir-6888, hsa-mir-6889, hsa-mir-6892, hsa-mir-6893, hsa-mir-7109, hsa-mir-7111, hsa-mir-7151, hsa-mir-7153, hsa-mir-7155, hsa-mir-7161,
hsa-mir-760, hsa-mir-769, hsa-mir-770, hsa-mir-7843, hsa-mir-7847, hsa-mir-7855, hsa-mir-7974, hsa-mir-7977, hsa-mir-7978, hsa-mir-8067, hsa-mir-8070, hsa-mir-8072, hsa-mir-8077, hsa-mir-873, hsa-mir-876, hsa-mir-9-2, hsa-mir-9-3, hsa-mir-92a-1, hsa-mir-92b, hsa-mir-938, hsa-mir-939, hsa-mir-942, hsa-mir-9900
